Calotropis procera: curated Gene Ontology annotations
Source: UniProt-GOA
Evidence codes: IDA direct assay

defense response to fungus (biological process, GO:0050832)
- P86363 (Osmotin): involved in, IDA PMID:21334906
